ebselen CTD 00001949
Homo sapiens, Enrichr library DSigDB

Set type: genes related to a drug: targets, kinase assay hits, perturbation signatures and literature links
Resource: http://tanlab.ucdenver.edu/DSigDB/DSigDBv1.0/

Genes (81):
ABHD5, PRMT1, RGS4, MPI, PTGER2, ALOX15, ITGA4, HPGD, KDM4E, SENP7, GMNN, G6PD, HIF1A, POLB, SENP8, IDE, TDP1, MPHOSPH8, SLC11A2, CYP2C19, KDM4A, CYP2C9, CBX1, PMM2, TAAR1,
HSD17B10, CASP3, FEN1, TGFB1, PKM, ALOX5, TLR9, EIF4G1, CYP3A4, PHOSPHO1, PLK1, ADAM9, MRGPRX1, ALDH1A1, CYP1A2, KAT2A, CYP2D6, IDH1, EHMT2, PADI4, DLD, FOS, PABPC1, XPA, NCF1,
CXCL8, ACTA2, GCK, RGS12, ALOX15B, VDR, ARRB1, PLIN1, CTDSP1, GPR183, ERAP1, EPHX2, GCKR, GLA, HNF4A, CASP9, STK33, CYP19A1, SENP6, MDM4, ALOX12, HKDC1, IL1B, GBA1, MDM2,
BAZ2B, PLIN5, RELA, GLS, GNAI1, SOD1
